Organism: Rattus norvegicus
Source: Gene Ontology annotations
Aspect: molecular function
Evidence codes: IBA biological aspect of ancestor; IEA electronic annotation; ISO sequence orthology; ISS sequence or structural similarity

Genes annotated directly (4):
- Gm2a (ganglioside GM2 activator): enables, ISO
- Hexd (hexosaminidase D): enables, IEA; ISO
- Hexa (hexosaminidase subunit alpha): enables, IEA; ISS; IBA; ISO
- Hexb (hexosaminidase subunit beta): enables, IEA; ISS; IBA; ISO

Further genes annotated to more specific terms (1):
- Oga (O-GlcNAcase)

GO term: beta-N-acetylhexosaminidase activity
Catalysis of the hydrolysis of terminal non-reducing N-acetyl-D-hexosamine residues in N-acetyl-beta-D-hexosaminides.
Identifier: GO:0004563
Parent terms: is a hexosaminidase activity
Child terms with annotated genes: beta-N-acetylglucosaminidase activity (2); beta-N-acetylgalactosaminidase activity (1)
